Organism: Macaca mulatta
Source: Gene Ontology annotations
Aspect: biological process
Evidence codes: IEA electronic annotation

Genes annotated directly: involved in, IEA (29):
CDK5RAP3 TESK1 PPP3CB AKT1 PARK7 TYK2 WWTR1 EDN1 JAK1 KAT7 PYHIN1 EP300 TFRC INS CDK1 TGFB1 IPO7 CARD10 TGFB2 YAP1 TCF7L2 DTX3L CREBBP SESN2 NGFR
LIMK2 PARP9 FERMT2 F2

Further genes annotated to more specific terms (31):
- PIK3R1 (phosphoinositide-3-kinase regulatory subunit 1)
- TERT (telomerase reverse transcriptase)
- ECT2 (epithelial cell transforming 2)
- PIK3R2 (phosphoinositide-3-kinase regulatory subunit 2)
- BAG3 (BAG cochaperone 3)
- JUP (junction plakoglobin)
- MEPCE (methylphosphate capping enzyme)
- TRIM28 (tripartite motif containing 28)
- CDH1 (cadherin 1)
- ZPR1 (ZPR1 zinc finger)
- SOX7 (SRY-box transcription factor 7)
- CHP2 (calcineurin like EF-hand protein 2)
- HCLS1 (hematopoietic cell-specific Lyn substrate 1)
- HYAL2 (hyaluronidase 2)
- ZC3H12A (zinc finger CCCH-type containing 12A)
- DMAP1 (DNA methyltransferase 1 associated protein 1)
- MCRS1 (microspherule protein 1)
- UBR5 (ubiquitin protein ligase E3 component n-recognin 5)
- HDAC3 (histone deacetylase 3)
- PTPN22 (protein tyrosine phosphatase non-receptor type 22)
- NMD3 (NMD3 ribosome export adaptor)
- RBM22 (RNA binding motif protein 22)
- PRKD1 (protein kinase D1)
- FLNA (filamin A)
- TPR (translocated promoter region, nuclear basket protein)
- TARDBP (TAR DNA binding protein)
- IPO5 (importin 5)
- PRKCD (protein kinase C delta)
- LEP (leptin)
- MAVS (mitochondrial antiviral signaling protein)
- LARP7 (La ribonucleoprotein 7, transcriptional regulator)

GO term: positive regulation of protein localization to nucleus
Any process that activates or increases the frequency, rate or extent of protein localization to nucleus.
Identifier: GO:1900182
Synonyms: activation of protein localization in nucleus; positive regulation of protein localisation to nucleus; positive regulation of protein localization in cell nucleus; positive regulation of protein localization in nucleus; up regulation of protein localisation to nucleus; up regulation of protein localization in cell nucleus
Parent terms: is a regulation of protein localization to nucleus; is a positive regulation of protein localization
Regulates: positively regulates protein localization to nucleus
Child terms with annotated genes: positive regulation of protein import into nucleus (28); positive regulation of protein localization to nucleolus (4); positive regulation of protein localization to Cajal body (2)
